Organism: Mus musculus
Source: Enrichr library Allen Brain Atlas 10x scRNA 2021
Set type: marker genes of a cell type
Resource: https://portal.brain-map.org/

Up-regulated or higher (20):
Arhgap18, Atp5f1c, Blcap, Btbd3, Cited2, Dnajc27, Fam114a1, Gm26691, GM28285, Lancl1, Lgi2, Pacrg, Pard3b, Phlda1, Pyurf, Ro60, Shroom2, Sirt3, Tbc1d5, Tmem65

Down-regulated or lower (40):
Sv2b, Pcsk2, Apba2, Gap43, Pcdh15, Mad1l1, Ncam2, Akt3, Pde4b, Grin2a, Rbfox3, Itm2c, Klf9, Camk2a, Nlgn1, Caln1, Rasgrf1, Ptprn, Dpp10, Bcl11a, Kcnd3, Sipa1l1, Grid1, Cdk14, Pde1a,
Spag5, Hivep3, Snca, Lgi1, Nell2, Cacna1c, Dlg4, Unc79, Nrcam, D430041D05Rik, Nmnat2, B3galt1, Ak5, Cplx2, Txndc15

Set: Mouse 104 Sst
